Organism: Homo sapiens
Source: Probes & Drugs

Targets (11):
- BTK (Bruton tyrosine kinase): inhibitor; covalent; biochemical pActivity 9.3; cellular pActivity 7.68; drug target
- TEC (tec protein tyrosine kinase): biochemical pActivity 8.21
- BMX (BMX non-receptor tyrosine kinase): covalent; biochemical pActivity 5.57; cellular pActivity 5.57
- ITK (IL2 inducible T cell kinase): biochemical pActivity 7.26
- JAK2 (Janus kinase 2): biochemical pActivity 6.27
- LYN (LYN proto-oncogene, Src family tyrosine kinase): biochemical pActivity 5.36
- JAK3 (Janus kinase 3): covalent; biochemical pActivity 5.76; cellular pActivity 7.18
- CD69 (CD69 molecule): biochemical pActivity 5.51
- EGFR (epidermal growth factor receptor): inhibitor; covalent; biochemical pActivity 6.35; cellular pActivity 6.36
- YES1 (YES proto-oncogene 1, Src family tyrosine kinase): inhibitor; biochemical pActivity 6.14
- TXK (TXK tyrosine kinase): biochemical pActivity 7.66

Compound: SPEBRUTINIB
